Organism: Homo sapiens
Source: Enrichr library Rummagene transcription factors
Set type: gene sets mined from supplementary tables of open-access papers
Resource: https://rummagene.com/

Genes (11):
STAT1, TCF12, ELF1, NCOR1, SMARCA4, PML, ZNF143, HCFC1, FOSL1, CREB1, KAT2B

Gene list: PMC7426400-Data Sheet 1.docx-3-ATF3 ATF3
Study: PMC7426400
